Disease: asphyxiating thoracic dystrophy 2
Species: Danio rerio
Database: Alliance of Genome Resources disease annotations
Description: An asphyxiating thoracic dystrophy that has material basis in homozygous mutation in the IFT80 gene on chromosome 3q25.
Identifier: DOID:0110086
Synonyms: ATD2; short-rib thoracic dysplasia 2 with or without polydactyly; SRTD2
Parent terms: is a asphyxiating thoracic dystrophy; is a autosomal recessive disease
Evidence codes: IC inferred by curator; IEA electronic annotation

Associated genes (1):
- ift80 (intraflagellar transport 80 homolog (Chlamydomonas)): implicated via orthology, IEA based on IFT80 (Hsa), Ift80 (Mmu) | implicated, IC PMID:17468754
